nephrotic syndrome type 8
Mus musculus, Alliance of Genome Resources disease annotations

A familial nephrotic syndrome characterized by neonatal or early childhood onset steroid resistant renal disease that has material basis in homozygous or compound heterozygous mutation in the ARHGDIA gene on chromosome 17q25.

Identifier: DOID:0080389
Synonyms: ARHGDIA-RELATED CONDITION; NPHS8
Parent terms: is a autosomal recessive disease; is a familial nephrotic syndrome
Evidence codes: IEA electronic annotation

Associated genes (1):
- Arhgdia (Rho GDP dissociation inhibitor alpha): implicated via orthology, IEA based on ARHGDIA (Hsa)
